Organism: Homo sapiens
Source: Harmonizome dataset Reactome Pathways 2014
Set type: pathway

Genes (42):
- CDK9 (cyclin dependent kinase 9)
- SSRP1 (structure specific recognition protein 1)
- POLR2A (RNA polymerase II subunit A)
- NELFA (negative elongation factor complex member A)
- CCNT1 (cyclin T1)
- NELFE (negative elongation factor complex member E)
- ELL (elongation factor for RNA polymerase II)
- SUPT4H1 (SPT4 homolog, DSIF elongation factor subunit)
- GTF2H3 (general transcription factor IIH subunit 3)
- POLR2F (RNA polymerase II, I and III subunit F)
- POLR2E (RNA polymerase II, I and III subunit E)
- CCNH (cyclin H)
- ERCC2 (ERCC excision repair 2, TFIIH core complex helicase subunit)
- POLR2L (RNA polymerase II, I and III subunit L)
- POLR2G (RNA polymerase II subunit G)
- SUPT16H (SPT16 homolog, facilitates chromatin remodeling subunit)
- POLR2I (RNA polymerase II subunit I)
- POLR2C (RNA polymerase II subunit C)
- NELFB (negative elongation factor complex member B)
- GTF2F2 (general transcription factor IIF subunit 2)
- CCNT2 (cyclin T2)
- ELOC (elongin C)
- GTF2F1 (general transcription factor IIF subunit 1)
- GTF2H2 (general transcription factor IIH subunit 2)
- SUPT5H (SPT5 homolog, DSIF elongation factor subunit)
- TCEA1 (transcription elongation factor A1)
- GTF2H1 (general transcription factor IIH subunit 1)
- GTF2H4 (general transcription factor IIH subunit 4)
- POLR2B (RNA polymerase II subunit B)
- POLR2K (RNA polymerase II, I and III subunit K)
- POLR2D (RNA polymerase II subunit D)
- ELOA (elongin A)
- CDK7 (cyclin dependent kinase 7)
- ELOB (elongin B)
- POLR2H (RNA polymerase II, I and III subunit H)
- NCBP2 (nuclear cap binding protein subunit 2)
- NCBP1 (nuclear cap binding protein subunit 1)
- NELFCD (negative elongation factor complex member C/D)
- CTDP1 (CTD phosphatase 1)
- ERCC3 (ERCC excision repair 3, TFIIH core complex helicase subunit)
- POLR2J (RNA polymerase II subunit J)
- MNAT1 (MNAT1 component of CDK activating kinase)

Set: Formation of RNA Pol II elongation complex
Link: http://www.reactome.org/PathwayBrowser/#/R-HSA-112382
